negative regulation of fibrinolysis
Homo sapiens, Harmonizome dataset GO Biological Process Annotations 2025

Any process that stops, prevents, or reduces the frequency, rate or extent of fibrinolysis, an ongoing process that solubilizes fibrin, resulting in the removal of small blood clots. (Gene Ontology, GO_0051918)

Link: http://amigo.geneontology.org/amigo/term/GO:0051918
Set type: biological process
Association: gene-biological process associations from curated gene annotations
Measurement: association by literature curation

Genes (12):
APOH, PLAT, PLAU, PLG, SERPINE1, SERPINF2, SLC48A1, THBD, THBS1, TTF2, USF1, VTN
